Organism: Homo sapiens
Source: Harmonizome dataset GeneRIF Biological Term Annotations
Set type: biological term
Association: gene-biological term associations from literature-supported statements describing functions of genes
Measurement: association by literature curation

Genes (236):
CDH1, PRKCD, FST, STAT3, MYH11, CTSL, APOE, TMSB4X, SERPINA12, COMT, TIMP1, TGM2, NOTCH1, BMP7, INSL3, GZMB, PF4, TLR2, IGF2BP3, APC, IL2RA, AKR1C1, S1PR2, PPARGC1A, MIR516A2,
GHRHR, KCNJ6, CD4, TNF, TLR4, ALOX5AP, SLC16A2, CD14, TPSAB1, CYP17A1, PPARD, HMOX1, HOXA4, TRIB2, IL1A, CXCR4, CA1, IGFBP1, NOTCH3, RETN, LRP1, AGER, IGKC, CCR2, IL22,
AGT, CEBPB, PTX3, INS, BGLAP, DMD, C3, FBLN5, AMH, CRP, ENPP1, PLAT, HEY2, LCT, GNB3, CST3, THBS1, PNPLA3, LEP, SDHC, APOA1, SERPINE1, XYLT1, BSG, MIR195,
APOC3, GFRA2, SMAD3, HPSE, TRIB3, PTGES, IL10, CACNA1A, CXCL8, FGF23, MMP13, AAA1, ACE, HP, MMP2, CETP, CALCA, CYP2A6, CYP19A1, EDN1, NR3C1, IL17A, PLA2G7, ZEB1, TNC,
ANO1, S100A8, FABP2, CCL22, TNFRSF1B, ANGPT2, ABCC6, LDLR, UCP2, PROC, ANXA2, GPER1, MTHFR, KLK1, MIF, NOS3, EGR1, HLA-DQA1, GHRL, FAAH, CCL5, MMP8, TNFSF12, PTGER4, MIR155,
MIR516A1, MIR21, HIF1A, LRP5, MMP9, CHI3L1, ADARB2, GH1, SPP1, S1PR3, FTO, SREBF1, CARD8, TGFB1, DAB2IP, ASIP, ADIPOQ, TGFBR2, TCF7L2, SERPINA5, VAPB, ELN, PRDX1, PLA2G10, HSD11B1,
NLRP3, VHL, SULT1E1, RBP4, ADRB3, CD59, PTGS2, PPARG, AGTR1, MLXIPL, MAPK3, PPIA, PRDM2, KRAS, MMP10, SDHD, SFTPB, NPPB, IGFBP3, CD44, SIRT1, CD68, LIPE, PAX8, OPRM1,
KIT, SDHB, LMNA, FGF2, APOM, PLIN1, MSTN, APOB, TIMP2, RIPK3, LPA, CLU, STS, ANGPTL2, SFRP5, PRF1, CX3CR1, SOST, MC3R, LIPC, S1PR1, PPARA, CAPN10, AEBP1, IL6,
IFNG, TNFRSF11B, MAPK1, UCP3, F12, CX3CL1, EGFR, TRPV1, TGFBR1, SORT1, HTR2A, CXCL12, TIMP3, ADRA2A, HGF, ZFP36, FGF21, GPT, CBFB, CDKN2A, IL23A, LCN2, MIR1260A, PLA2G2A, LTBP4,
BAK1, DIO2, CTSS, IGES, MEFV, CNR1, CCR5, CEBPA, LPL, DKK1, VEGFA

Gene set: abdominal
